Fructose 1,6-bisphosphate
Homo sapiens, Harmonizome dataset MW Enzyme Metabolite Associations

Link: https://www.kegg.jp/entry/C00354
Set type: metabolite
Association: protein-metabolite associations from low-throughput or high-throughput metabolomics studies
Measurement: association by data aggregation

Genes (8):
- ALDOA (aldolase, fructose-bisphosphate A)
- ALDOB (aldolase, fructose-bisphosphate B)
- ALDOC (aldolase, fructose-bisphosphate C)
- FBP1 (fructose-bisphosphatase 1)
- KHSRP (KH-type splicing regulatory protein)
- PFKL (phosphofructokinase, liver type)
- PFKM (phosphofructokinase, muscle)
- PFKP (phosphofructokinase, platelet)
